Cysts
Homo sapiens, Harmonizome dataset HuGE Navigator Gene-Phenotype Associations

Set type: phenotype
Association: gene-phenotype associations by automated GWAS curation
Measurement: genetic association by text-mining

Genes (10):
FLCN, FOXE1, HLA-DQB1, HLA-DRB1, IRF6, PRKCSH, SEC63, TFAP2A, TGFB3, TSC2
